AP-3 adaptor complex
Arabidopsis thaliana, Gene Ontology annotations

A heterotetrameric AP-type membrane coat adaptor complex that consists of beta3, delta, mu3 and sigma3 subunits and is found associated with endosomal membranes. AP-3 does not appear to associate with clathrin in all organisms. In at least humans, the AP-3 complex can be heterogeneric due to the existence of multiple subunit isoforms encoded by different genes (beta3A and beta3B, mu3A and mu3B, and sigma3A and sigma3B).

Identifier: GO:0030123
Parent terms: is a AP-type membrane coat adaptor complex
Aspect: cellular component
Evidence codes: IBA biological aspect of ancestor; IEA electronic annotation

Genes annotated directly (3):
- AT3G50860 (Clathrin adaptor complex small chain family protein): part of, IEA
- delta-ADR (delta-adaptin): part of, IEA; IBA
- ZIP4: part of, IBA
